hyaluronoglucuronidase activity
Gallus gallus, Gene Ontology annotations

Catalysis of the random hydrolysis of 1,3-linkages between beta-D-glucuronate and N-acetyl-D-glucosamine residues in hyaluronate.

Identifier: GO:0033906
Parent terms: is a glucuronidase activity
Aspect: molecular function
Evidence codes: IBA biological aspect of ancestor; IEA electronic annotation

Genes annotated directly (2):
- HYAL2 (hyaluronidase 2): enables, IBA; IEA
- HYAL3 (hyaluronoglucosaminidase 3): enables, IEA
